Organism: Homo sapiens
Source: Probes & Drugs

Targets (4):
- AMPC: biochemical pActivity 4.7
- LMNA (lamin A/C): biochemical pActivity 4.45
- RORC (RAR related orphan receptor C): biochemical pActivity 4.85
- HSD17B10 (hydroxysteroid 17-beta dehydrogenase 10): biochemical pActivity 4.5

Compound: CL-16625
